microRNA set: outer mitochondrial membrane protein complex (GO:0098799)
Species: Homo sapiens
Database: miEAA, GO Annotations indirect mature

microRNAs (37):
hsa-miR-106a-5p, hsa-miR-106b-5p, hsa-miR-1295b-3p, hsa-miR-17-5p, hsa-miR-20a-5p, hsa-miR-20b-5p, hsa-miR-302a-3p, hsa-miR-302b-3p, hsa-miR-302c-3p, hsa-miR-302d-3p, hsa-miR-302e, hsa-miR-3186-5p, hsa-miR-32-5p, hsa-miR-372-3p, hsa-miR-373-3p, hsa-miR-4731-5p, hsa-miR-5009-3p, hsa-miR-5089-5p, hsa-miR-512-3p, hsa-miR-519d-3p, hsa-miR-520a-3p, hsa-miR-520b-3p, hsa-miR-520c-3p, hsa-miR-520d-3p, hsa-miR-520e-3p,
hsa-miR-526b-3p, hsa-miR-5589-5p, hsa-miR-619-5p, hsa-miR-6506-5p, hsa-miR-6791-3p, hsa-miR-6829-3p, hsa-miR-6872-3p, hsa-miR-7153-3p, hsa-miR-7158-3p, hsa-miR-92a-3p, hsa-miR-92b-3p, hsa-miR-93-5p
